# hsa-miR-454-3p (part 1 of 2)

Organism: Homo sapiens
Source: DIANA-TarBase v9

Targets supported by CLASH, PAR-CLIP (1):
MRPL37

Targets supported by Chimeric fragments (4):
HOXD1, CILK1, ZNF224, TMEM168

Targets supported by Chimeric fragments, HITS-CLIP (5):
ATXN3, EIF4G3, ITM2B, MT-CO2, SOBP

Targets supported by Chimeric fragments, HITS-CLIP, PAR-CLIP (19):
- AGO4 (argonaute RISC component 4)
- ARPC1A (actin related protein 2/3 complex subunit 1A)
- ATP6V1B2 (ATPase H+ transporting V1 subunit B2)
- CALM2 (calmodulin 2)
- CLIP1 (CAP-Gly domain containing linker protein 1)
- CNOT1 (CCR4-NOT transcription complex subunit 1)
- CSNK1A1 (casein kinase 1 alpha 1)
- KLHL15 (kelch like family member 15)
- LDHB (lactate dehydrogenase B)
- MBNL1 (muscleblind like splicing regulator 1)
- NUFIP2 (nuclear FMR1 interacting protein 2)
- PHAF1 (phagophore assembly factor 1)
- RBM25 (RNA binding motif protein 25)
- RNF41 (ring finger protein 41)
- TSC22D1 (TSC22 domain family member 1)
- UBL3 (ubiquitin like 3)
- UBR7 (ubiquitin protein ligase E3 component n-recognin 7)
- WAC (WW domain containing adaptor with coiled-coil)
- ZNF567 (zinc finger protein 567)

Targets supported by Chimeric fragments, PAR-CLIP (3):
BLCAP, PLPBP, UBB

Targets supported by HITS-CLIP (3509):
ZNF706, PAPSS2, RAI1, MAP3K1, RBM38, PNMA8C, PLEKHA5, ATF7IP, SLC12A6, GTSE1, PRKAB2, PLAAT3, KPNA5, PLSCR1, NME7, MYL12B, UTP20, PCDHB9, TTBK2, EDIL3, BARX2, WDR7, SF3A1, FMN1, FHOD3,
TRPV2, MAFB, CBY1, NOTCH3, DLX2, TRHDE, HK2, NCAPD2, BRD1, TLK1, TNIP1, CDK5RAP1, ZMIZ1, ITGB3, RAB43, BRSK1, TTL, ARFIP1, GLG1, MEF2C, PKP4, SEMA6D, MTHFD1, VPS13B, UPF3B,
C2orf15, EMC10, ANKAR, CPNE4, DSP, PIEZO1, DTWD1, SLC12A7, XPO7, ENSG00000285779, PPP2R1B, CORO2B, PPP5C, KLHL41, PPP1R3F, HIP1, VCP, DFFA, ARHGEF4, ZNF274, TSR1, ANKRD13A, TAF9B, NEU1, MAPK8IP3,
PLS1, WNK3, USP10, DPAGT1, ENSG00000289027, AFAP1, DOCK6, CLVS2, CFH, IL1RAP, RAPGEFL1, G6PC3, ABCC10, FAM204A, POLR2I, TAF3, EIF4ENIF1, UBAP2, DERL1, EEF1AKMT2, PRKCE, NETO2, TTYH3, MAGI1, ZNF784,
MAP4K4, ICA1L, SIRT5, EIF3C, KCND3, ZDHHC4, ABHD4, PABPC1, TCIRG1, ERICH3, CXXC4, METTL8, AKAP6, NCDN, AKAP9, CDCA7L, MAP3K14, WWP2, AMOTL2, GPR146, AGPAT3, CCNT2, COQ9, LYPD6, PCYT2,
NELL2, VEGFB, NUP160, PDCD7, RASSF3, SCOC, ACACB, PCSK2, DKK1, CMTM4, ACTL6A, P2RY2, TBC1D20, KANSL1L, CDC14A, ABCF2-H2BK1, PEX13, BBS7, TMEM33, SETD3, MRPL15, TMEM164, TGIF2, RAB2A, PCGF5,
GALNT10, ACP1, RAB5B, CNDP2, GHITM, KCNH7, ZBTB33, LAP3, XXYLT1, FANCM, KDM1B, SLC1A1, CERS2, ARHGEF26, TRIM71, PDE10A, FJX1, GNB5, PALD1, ITM2C, LYSET, PGAP1, BFAR, PECAM1, NEUROG2,
SMOC2, RTN1, SNRPB2, CAMK2G, C21orf58, ZFYVE1, ENSG00000290315, GORASP2, LRP1B, CCNE2, ZC3H6, MCMBP, ARHGEF37, QTMAN, LSM11, RASD2, TSPAN5, ZDHHC17, ZFHX4, PLA2R1, PEX19, SHPRH, AMACR, NELL1, THNSL1,
UQCRQ, ENSG00000287856, TMTC4, DBT, SERPINE2, RHBDD1, APC2, ZNF468, RUNX1T1, SDE2, NAA60, PLCE1, UGCG, FBXO5, IFNAR1, ADD1, FBXO32, CUTA, TULP4, GTF2H2, RPL22L1, OXSR1, QTRT1, PRPF31, PSMD6,
PGRMC2, SLC7A14, PPARA, MRPL3, ISY1-RAB43, RAB1A, ALMS1, TTC21B, FERRY3, PPP2R5C, SLC25A46, CYRIA, CARM1, NALCN, NALF2, TCEAL1, DCUN1D4, ALDH7A1, WDR54, PAPSS1, HEXD, ISYNA1, PEG3, COL6A1, BRD8,
PPFIA1, PGM3, SLC2A11, ZBTB5, PDSS2, OPTN, ZC3H7A, FASTKD2, TNKS2, PPARG, SELENOT, ITSN1, ABHD16A, GPATCH2L, SMC1A, RAP2A, GCN1, EIF3A, YIPF3, STXBP6, AVL9, PLXDC2, EYA3, CD24, NSF,
ELP4, RPS6KB1, EFEMP1, ENSG00000259522, FLYWCH2, NEURL4, KCNJ2, AFAP1L2, GATA2, LMO7, C1orf198, SLTM, ATP8A2, KIT, RPS10-NUDT3, CLMP, ENSG00000267059, RALGAPB, ENSG00000288640, ZNF510, ARHGAP26, PSD2, PFDN1, BACH2, PTCHD4,
FOCAD, RPL7L1, USP8, ZNF143, SF3A2, DACH1, ZNF33A, TOM1L1, DIAPH3, CDO1, DTNA, PTPN3, GNB4, RAB28, PCSK1, MICOS10-NBL1, ZNF248, CDH10, EFNA5, TUG1, RIGI, HCN1, TSPAN6, CHORDC1, COX11,
CCAR1, IRS2, PI15, MED8, SCG5, PAK3, PPP1R12A, LRRC3, COL25A1, WDR19, ASB18, YPEL5, ST3GAL1, SLC36A4, PATJ, RPS6, ANKRD12, DNER, FGFR1, RCCD1, KANSL3, GABRA3, CASTOR1, ATP8B1, SPRY2,
TMEM143, CNTNAP1, RAD50, PCDH7, BTG3, PKDCC, B3GALNT1, COPG1, ENSG00000267261, ENSG00000288710, RANBP10, SGIP1, TMEM41B, ADGRD1, OBI1, VPS4B, ADAM17, NYAP2, TUFM, SATB1, PANK4, ENSG00000255508, TTC39B, LRRC4, DGLUCY,
ZFP37, KGD4, ZNHIT1, TAF1, SRGAP3, KIAA1586, SLC10A7, ENSG00000258465, PHTF2, PDCD5, ZNF615, COL6A2, CPT1A, LRFN3, DNAJB12, CLPX, SLC25A27, TRAPPC11, ALB, CDC42BPB, GPR135, NCAM2, SNAP91, THADA, FAM171A1,
SEPHS2, CD34, ZNF681, HDAC6, YIPF2, SPARC, SLC5A6, SYT14, PRLR, CHD1, C3, PCSK5, FAT4, GPRC5B, RALA, DENND6A, PLCB1, PDSS1, ICAM5, FAM199X, ENSG00000286235, TRIB3, MPZL2, PDGFRA, RUSC2,
LHFPL2, CYLD, TTC14, DNAJA1, APLNR, GLCCI1, ZNF704, CASD1, ARHGEF7, SLC2A10, KDM2B, PIK3R3, MAGI2, ENSG00000285982, HOOK3, SCRG1, POU6F1, EEF1G, CD2AP, RNGTT, PPP1R36, CADPS, CDK13, SOWAHB, HSPA1A,
CTNNBIP1, CSGALNACT1, PALM2AKAP2, EIF2AK3, LRRC61, FUBP1, KBTBD3, ZFAND2A, CPA4, DUSP11, LIN7A, IGF2BP3, ENSG00000285816, ENSG00000241489, FBXO9, TRIAP1, MRPL16, TUT4, ZNF256, SRP72, CD99L2, PFKFB3, TMEM87B, BMAL1, PGGT1B,
SELENON, RLF, BAMBI, SLC25A40, ASTN2, BMPER, USP1, PCDH8, OSBPL8, UBALD2, ENSG00000251537, P3H1, PBRM1, RNF128, LRCH2, TXNDC16, DDHD1, DNAL1, FGD4, DENND1B, PROS1, TSPAN13, PAM, RFPL2, CCDC85C,
CEP295, TM7SF3, ZNF770, ENSG00000285827, FGFR1OP2, ENSG00000282034, SGPP1, NHSL3, DHX36, KIAA0408, SLC24A2, DYNC1LI2, ZNF138, KNSTRN, NLN, ITFG1, VMA21, GCH1, GSTO2, LPCAT4, RPL29, DOCK9, DISP2, CAPN1, GON7,
ZNF664, NIPA2, ARHGAP39, INTS15, IFT54, BDP1, KCNMA1, SCN9A, VAPB, SCARB2, RPS6KA4, PCCA, ENSG00000284461, ADGRV1, TCF12, PFKFB2, ENSG00000258466, AKAP13, SUB1, GLIS1, GOLGA4, POP7, MTFR1L, PIAS2, ADAM23,
SKIC8, SEC23IP, CEP43, GALNT17, PPARGC1B, RGCC, ADRA2A, RBFOX2, TCEAL4, RIN2, ENSG00000258790, ABI2, AFDN, ZNF415, ZNF277, MEAF6, MARCKSL1, ZNF721, CTIF, EDNRB, OGT, HIGD1A, ASXL2, MCM2, STRN4,
ENSG00000257065, DNAH14, MAP7, TMEM131, EIF2AK1, GGA2, SMG8, NEFL, KCNC2, RXYLT1, COA5, AMOT, SLC38A7, KLHL12, DLK1, PPP4R2, RBM39, CDK6, SRF, TMEM50A, SLC26A2, BRD7, SPRY3, SMAP1, DDX5,
TOP2A, GABRB2, TTYH1, PLAGL2, RFXAP, FANCL, RASAL2, ATP6V0A1, SMCHD1, UBE2E2, ADGRE3, PSMD14, NPAS3, RAD23B, TUB, SUMF2, KAT6B, PRKD2, SLC4A10, CDC42EP4, ENSG00000258728, PDS5A, ENSG00000283761, SCN8A, WDFY2,
PREP, TOX, ZNF410, CX3CL1, MAP3K12, PYROXD1, MBOAT2, RBM10, PUS1, TACC2, ERCC6L, DCTN1, USP28, METTL17, FAT3, DMXL1, SLIT2, GLRA3, NUAK1, DCUN1D5, BTAF1, ITGA1, ENSG00000259529, RNASEH2A, SRSF12,
PAN2, PUM3, PAK6, SEC62, TRIM56, CAND2, FAM219A, WBP4, THEM6, WWC3, ORC5, MAPK9, SRFBP1, OXCT1, SEPTIN7, ANGPT1, UNC13B, CFAP206, RNF216, EFNB2, TFCP2, PC, ISOC1, SYT5, DLGAP2,
MDGA1, ATP10A, SKIC2, CHPT1, TNFRSF11B, ARFGAP3, GOLGA3, ALG2, FDX1, PALS2, LEMD3, NTRK2, ZNF625-ZNF20, XRCC2, APPBP2, SLFN13, AKIRIN1, RNF103-CHMP3, CD276, ZNF134, C3orf70, OGDH, TMEM147, RPS6KC1, BCL7B,
PSMD2, CD300A, ZNF697, TOMT, GRIA2, SRGAP1, PITPNB, DMXL2, FBXW5, PTHLH, CXCL14, KCNK10, MAGIX, BCDIN3D, IARS1, PPIG, PNMA1, CNOT6L, LMOD2, UBA6, WBP1, LMNA, DNAJC1, ANAPC4, SRGAP2,
WDR5, PRKACA, ZNRF2, SNTA1, MAN2A1, PCF11, HGSNAT, ULK2, ENSG00000272617, NTSR1, DNAJC21, PRORP, ARGLU1, CAVIN2, CHRAC1, DTX4, PRKAR2B, UBFD1, CNP, C1orf216, HNRNPUL2, PDLIM5, C1orf116, ATXN2, GAS7,
RPL36A-HNRNPH2, UBE3D, SF3B2, MAOA, ZNF114, ENTPD3, NDUFAF2, MCM8, PLA2G12A, SIPA1L3, AQP1, MRPL45, ZBTB26, MYO1D, TTC9B, TCP11L2, ZBTB46, PSMB1, ETS1, MRPS27, APBA1, GARRE1, AMMECR1L, CCDC50, MANSC1,
ATP2B3, SLC20A1, RRM2, RGS1, TFG, PTPRB, EZH2, FAM117B, FABP3, ZCCHC17, VARS1, ASAH1, ENSG00000289685, MAPK10, SOX11, DDX17, SRRM4, VAMP2, BCLAF1, HNRNPK, UPF2, ARHGEF17, CUL3, FAAP100, IQGAP2,
MRPS5, GTF3C1, ATG12, ADO, ERCC3, RBM27, TAFA2, TMA16, MAGI3, HEXB, PROM2, CCSAP, HPS5, STMN2, ARFIP2, DCX, MSH6, TENT4B, F3, PLXNA3, NAP1L1, ZYG11B, POLD2, IGF1, ADPGK,
RHOU, TIAL1, ZNF331, BLM, ENSG00000258674, ADCY1, TLCD4, TNFRSF19, ASNS, TBCB, SLC9A7, COMMD10, AMN1, NKAP, KIF3A, PIGV, ADCYAP1R1, FBXO45, SIL1, RCC2, TMEM63A, ENSG00000283765, ACTR2, CRACD, YTHDF3,
ATP5PD, PFAS, ST6GALNAC5, PNMA3, TEK, AHCYL2, STAB1, GRIN1, CD248, RPSA, CEP68, AP2M1, HNRNPA2B1, COL4A1, EPHB4, PPM1F, SPTLC1, ATP9B, MECOM, TIMM21, SH3D19, HIF1AN, LIN52, TMEM242, SLC4A11,
MAP3K4, SORBS1, NMT2, ULBP1, CLINT1, MFN1, VWF, NFXL1, ZZZ3, POLDIP3, HIPK4, TBC1D4, ISLR, ESRRG, ARG2, WFS1, GCOM1, SEMA3C, NRXN1, COX5B, RSF1, LNX2, KPTN, ZDHHC7, ENSG00000289517,
NT5DC2, RNF157, NRCAM, TSNAX, PBK, PI4K2A, MOCS3, ENSG00000284989, SLC24A3, ASTN1, PIAS1, PCDH19, KLHL9, FSTL1, KDM3A, XPR1, DAXX, KTI12, CNOT7, TXLNB, ENSG00000273398, ATE1, TBL2, DUT, PRKCB,
HNRNPH3, BEX3, ZNRF1, AARS2, BZW1, ARHGAP32, ZNF778, H2AC8, KIAA0586, ANK3, PAK2, FADS2, PGM2, SYN1, SGK1, DHX29, CHADL, GMEB1, FEM1C, AXIN2, MAPK1IP1L, ZNF774, TRIP11, RAPGEF5, ADAM10,
USO1, TTPAL, RNH1, NRP2, FARP1, XRCC6, TBC1D9, CYP51A1, HEYL, OCRL, PPP6R3, SLC24A4, EML1, ENSG00000257390, ERBIN, TAF1A, TIMELESS, PSD3, KLHL18, PARL, KCTD10, CCDC174, TIMMDC1, FRK, SLC7A2,
CCN2, RAB2B, EXOSC10, FAM171B, FGA, THG1L, TMSB10, PPP4R4, CRLS1, TM9SF2, CHCHD7, PROX1, ABHD13, CAMKV, RAB3C, TRAF5, DDX1, GFM1, TENM4, TRIM24, PDE8A, ARIH1, FKBP10, MYT1L, TECRL,
SREK1, ZNF281, PAIP2, ZFYVE16, LMAN1, ENSG00000260537, SSBP2, SNRNP40, IGFBP5, ZNF526, KIF14, OSBPL6, ZXDA, TM4SF18, CENPI, RSPRY1, FSD1L, RECQL, TMEM132B, CRBN, NDUFV1, GRIA4, CYP2R1, LRFN1, FOXN3,
NAA35, RAB3B, ALDH2, BGN, OSER1, PLAU, FAM149B1, GEMIN5, JAM2, PDCD11, ADCYAP1, ENSG00000269307, AGA, PLEKHM1, SCN2B, NCKIPSD, MEGF10, NME9, CREG2, MTHFD2, MAP4K2, P4HA1, ENSG00000272772, CACNA1B, PHF19,
ENSG00000260729, PTPRZ1, CIP2A, CCNYL1, ERI2, ZKSCAN8, INPP5A, ENSG00000285897, ANKMY2, SIAE, TMEM14C, CAPN7, SSR2, VPS26A, CEP104, SHROOM4, RNF114, MASTL, POU3F3, THOC2, UNC119B, CDC73, SENP6, SLC12A5, DCAF12,
CASK, LACTB, PTPN9, CHCHD4, ENSG00000254553, TRIM16, DLG2, ABCB6, LRRC41, ZYX, ST3GAL5, HINT3, EIF4G1, PMAIP1, SCAMP3, MAST4, GRM5, ELP2, TJP1, NEGR1, NKIRAS1, VANGL2, HHIP, HACD2, ADAMTSL3,
PNPT1, ZNF354B, GEMIN4, LIN7B, AKTIP, TNNI3, GSTCD, INTS13, KIDINS220, TCF25, PTPRQ, TAPT1, CSMD1, MIPOL1, FZD7, MAN2A2, GOLIM4, ASPM, ENSG00000288725, YIPF5, MPL, BRD4, MGAT4A, DIP2C, PRKAR1A,
TLCD5, DVL3, SLC8A3, USP9Y, VPS37C, C2CD5, SRPX, AGTPBP1, CD69, TP63, SERPINA3, ENSG00000283580, PNPLA6, PHF5A, DISP1, TSKU, CEMIP, UTP14C, UVRAG, SYNRG, APLP2, USP47, TVP23A, PABPC3, RPN2,
KATNAL1, NRAP, NDNF, AHDC1, BSDC1, SCN4B, METTL3, FAM20B, CNTN4, LRRFIP1, HMG20A, CADPS2, ESD, C1QL3, PPT2, C11orf68, RIC1, APC, THSD8, ACER2, NAV2, SAMD1, ZFAND6, ENSG00000283563, SNX19,
RAB6A, RPS6KA3, CSRNP3, PTBP1, RAP1GDS1, MPI, INO80B-WBP1, WRN, BTBD8, PLP1, DUSP4, CSTF3, TUBGCP6, INPP5F, COL6A3, PAG1, SERBP1, ACO1, CDH2, TMTC3, POLK, KLHL26, ZNF212, CA11, DAAM1,
RCOR3, XIAP, CLPTM1L, SCRT1, ZBTB11, NOSIP, DCC, PEPD, ENSG00000285953, FLAD1, CNOT11, GRM2, GYPC, MRPL44, CCT4, LYSMD3, TET2, ZNF487, GFRA1, VCPIP1, POMP, NEFM, CHM, MRAS, RALGAPA2,
IL18BP, XK, MTSS1, IMMP2L, RAB8B, SRPRA, LACC1, MICAL1, TMSB4X, NOG, KALRN, NAPB, NUBPL, RBBP9, RDH11, ENSG00000291315, PHF6, TMEM144, H2AC21, TMEM278, ENSG00000124593, LHFPL6, SMARCA2, DGKI, STRN,
PLXNA2, MTSS2, PTPRK, KIF3B, CDYL, CLIP4, INTS8, WDFY3, PRR11, ING1, PLTP, ZNF566, RANBP9, ARHGAP17, TMEM61, CENPU, DOCK10, ATP2B2, H2BC6, LYPD3, AQR, UNK, SKA3, CFL2, KTN1,
ADAM22, STXBP5L, PHF10, MEX3B, MBTD1, RNF112, MINDY2, ATP8A1, PTGR3, ZNF501, FBXO8, TBC1D30, DPP10, NRDC, DELE1, CKMT1A, CCDC148, KIFAP3, NUP62, DUSP18, GATA6, SNPH, PINK1, AMPH, LRRC7,
LAMA2, INTS7, MOAP1, ERBB2, CSE1L, SENP1, PPP1R2, TBC1D12, FGF14, DDA1, ZNF587, SDHAF3, TRAPPC4, GPAT4, PTPRM, CXCL12, NGLY1, MCM6, SLC71A2, GLYR1, SELENOM, DZIP3, GON4L, FAM222B, TIMP3,
PIK3R1, SAR1A, CEP170, ELAPOR2, PCNX3, ASCC2, LRTOMT, PLCXD1, RHOT1, IQCK, SRD5A3, ZNF649, AASS, RAB33B, ABCG2, TSLIG2, CYP20A1, IGFBP7, SLC33A1, DIP2B, DCPH1, DESI2, BRPF1, DENND10, RFC1,
ATM, UBR1, NOTCH4, DNM3, AMY2B, UBL4A, CISD1, POLR3D, MTR, DGCR2, ACAD9, SNRNP48, AMPD2, FNBP1L, FLT1, MRPL52, FLYWCH1, SLC9A2, THAP9, FOXJ2, TCAIM, NAP1L2, SHLD2, LRIG1, USP24,
WBP2, MELTF, NNT, BRIP1, CTDSPL, ITGB2, ENSG00000256500, PDHB, ZNF777, GTF2H3, LRRC55, USP4, NOL4L, NECAB1, WDR1, ENSG00000266302, PPP2R5A, CKMT1B, CA12, SMG7, TMT1A, STARD3NL, OTUD7A, PRRX1, LMX1B,
PRKAR2A, USP53, CTDP1, DMRTA2, SEC24B, ATG101, RSBN1, KLHDC4, SUSD1, FUT8, CENPL, EPHA7, SLF1, AHCYL1, ARHGEF11, KIF5C, ENSG00000248751, TXNDC12, WASF3, SLC2A4, TRPC1, MEIS1, CAMK2A, RUSC1, ADGRL3,
G3BP1, RRP12, MCTP1, MTREX, MGME1, GAP43, PPP2CB, APOB, SAP30BP, OLA1, NEDD1, MSI2, CYRIB, FAM163B, DPY19L4, RTKN2, TMX4, PCDHA3, RGMA, HPS6, NUDCD3, DNAJC6, MSH3, DKK3, LOXL4,
PPP1R13L, ERAP2, XTBD1, ENSG00000285635, PEX39, HEATR5B, FA2H, ZNF346, KHDRBS3, NOL9, CLASP2, LIG4, DEPDC1B, SPCS3, BDH1, STAM, HFE, TNFSF10, EEF1E1, PPP2R3C, ZC3H14, MROH1, SUCO, KARS1, ATP6V0A2,
TNFAIP1, RBM23, PITPNA, TMEM254, CTPS2, PACC1, DPP6, SLC25A24, NUMBL, GPBP1, SAMD12, TRIM2, CDK8, KDR, CXCR4, HPCA, LSM12, NKX3-2, SMG6, B3GALT1, TOM1, ZBTB8A, LRRC8A, H4C1, DEGS2,
PCDHGC5, ARNT, PDLIM7, VEZF1, RNF113A, ERO1A, ARHGAP20, DNMBP, TBC1D17, PDIA6, CNTNAP5, RHNO1, DYM, GDA, GSN, FER, OLFML2A, CUL4B, TESPA1, ZFTA, HECA, ZNF92, CAP2, PMPCA, MTURN,
LOC128092246, ATP6AP2, RSL1D1, AMER2, WDR3, TYW5, RND2, SEPTIN5, RBM20, ENSG00000258830, PACS1, FANCI, MOSPD2, H3C1, TSPYL5, DMD, CABP7, SUPT5H, ZCWPW2, ANKRD39, CAV1, NIF3L1, CNNM2, ENSG00000261611, ROBO2,
ERCC8, MMAA, RRAGC, BTBD6, TMEM178B, SUPV3L1, MADD, ENSG00000272410, TFAP2C, ADAM12, COPG2, ERMARD, AP2B1, ZNF430, PSMD7, PNISR, STK38L, PPFIA2, KDM5D, UNC13A, CTAGE15, CNTN1, PEDS1-UBE2V1, SLC1A4, MINAR1,
TMF1, FOXJ3, PPP1R9B, GPD1L, PCYOX1, DCTN5, MATN2, ENSG00000249319, YIF1A, MOSPD1, SLC39A1, RBL1, DPY19L1, SAP30L, BAG5, KLK6, DHX40, NDUFA8, TRIT1, SMARCD2, MUC6, GLO1, SETDB1, HSPH1, NEDD4L,
APLP1, MGAT5, MGAT1, GALNT13, VSTM2A, ADGRF5, TTC28, HERC1, ZHX1, MRFAP1, SLC8A1, PPP1R16B, POLR3C, CCSER1, NSFL1C, GJC1, SPECC1L-ADORA2A, KCNK1, PRUNE2, SREBF2, CYB561, PI4KA, P4HTM, PPP2CA, ACAT1,
MDN1, FCHO2, GNS, CTBP2, ALDOA, SET, PFDN5, AKT2, ZNF655, ATP7A, LYST, SELPLG, ALG3, UBQLN2, OSTF1, MAEA, UQCR10, PRNP, EXOSC6, LZTS2, RNF217, ENSG00000255330, TRAF4, GOLPH3L, IQGAP1,
WLS, NEMP2, MPDZ, H3C10, TMEM116, BMS1, YTHDC2, C14orf119, PTPN23, ZNF497, CAMSAP2, RANBP2, ERI3, PRKAA2, FHL5, PLD5, MUC20, GNL1, ZG16B, SLC67A2, MBTPS1, SDHC, BEX5, MRTFA, PCYOX1L,
RAB3D, TLCD4-RWDD3, C5orf15, TMPO, DUSP6, ACTR10, ZNF568, BCL7A, DNAJC16, EIF3L, FLII, PPIP5K2, VPS37A, FAM177A1, P4HB, HSDL2, SFMBT1, TTC13, ENSG00000285854, LAMP1, LDB1, LDLRAP1, NSL1, USP7, RNF10,
HMGN4, GNAI3, MYO9A, HMGB3, CXCL5, COPA, ITGB5, PPIB, MARVELD3, MPC2, BMAL2, RBBP4, JAZF1, TEAD1, LMTK2, TANK, ZNF8, MARCHF8, MTNAP1, ANAPC2, CRY2, BCAS3, LANCL2, TRIOBP, TMEM150C,
CPXM1, BBS2, ENTPD1, TADA2A, ENPP2, GEN1, ENC1, SHH, MARVELD2, ENOX1, AKIRIN2, ATP5MJ, PRR14L, SUN3, AP2A1, DGKB, ARF3, CASQ2, CHD8, BCL2L13, ATP2B4, TOP2B, WWP1, VEGFA, SNRPN,
SLCO1C1, SNX10, RMC1, ELF1, ELMO3, GART, ZMYM2, YES1, CANT1, RPUSD4, CLIP3, APOOL, TTLL7, LY75, TLN2, TNFRSF1A, TRIM9, NEMF, MBD5, POLH, ENSG00000285238, RBM17, PRTN3, FKBP14, PDE7B,
SMAD1, EIF2S3, PERP, ITGA9, ARMH3, HS2ST1, NGEF, SPAG9, SRRT, GRIA1, SYNJ2BP, SLITRK3, MVB12B, GBP3, EDEM3, MANEA, CHCHD3, USP46, CARHSP1, SLITRK5, TIAM1, FBN2, MAU2, ENSG00000271741, CNTFR,
KCNJ6, TMEM158, SV2B, RELL1, KRIT1, ZNF780A, WWC1, HNRNPUL2-BSCL2, ZFAND1, SPON2, SCCPDH, TRMT1L, TMEM161B, LGALS8, DAGLA, GRWD1, KIAA0930, GNG12, CLK1, NYAP1, LRCH3, NDFIP1, SMOC1, DIDO1, CTBP1,
MLPH, HACL2, TMEM65, MON2, RMI1, CDKAL1, ADCY2, C8orf33, FBXL7, PIGY, EML4, SPTAN1, PCGF3, RGPD4, ASL, PRDM10, TGFA, KIAA0513, CCNH, SLC22A17, MITF, KMT5B, HYLS1, ELAC2, RPL37,
CDH13, ADARB1, SOWAHA, UNC5D, TTLL5, TBC1D32, MDM2, SUCLA2, C1QTNF1, STX3, MCM3AP, EPS8, MGAT5B, KIAA1217, CHUK, MKRN2, RELN, FLNB, PTCD3, CTDSPL2, LOX, CAMKK1, ZNF385D, STEAP4, KIAA0232,
TRUB2, DNAJC22, GOT1, SEC24D, EPHX3, MTOR, PRRC1, PHF20, NCOA4, PCDHGB1, ZNF398, NMI, FKBP9, AGPAT5, WASHC4, SLC5A3, ABCA3, ACVR2A, PMPCB, LIN7C, ASIC3, RFK, PRELID3B, RASSF2, ARID2,
VIM, LARS1, VIPR2, IVNS1ABP, TRIM62, TTN, ABCB1, UQCRC1, ENDOD1, ARMC5, PLAT, ATN1, ZBTB16, PTPN21, PRRT2, NNAT, RALGAPA1, ST8SIA5, SYDE1, EXOC6B, ABR, EDNRA, PRPF39, ZNF449, U2SURP,
ZMYM1, TTLL4, NDUFS8, WNT2B, ANKLE2, ATP1B3, ERC1, INSIG2, CEP290, NADK2, FUS, LY6K, HEY1, CTC1, WDR17, RGS7BP, ARHGAP18, TUBB3, ABCD3, EXOC4, ERCC6, ZNF711, SNX30, DPT, PIGB,
LYSMD2, FDFT1, SETX, ABCG4, HOMEZ, TRIM67, EMSY, YTHDC1, EPHA4, CDC23, ELAVL1, GPATCH1, ARL5B, LGR4, RYR2, DOCK3, PTP4A2, PIGP, EPB41L4B, ENSG00000284057, ACVR1B, TENM3, KRABD3, ARCN1, RIC8A,
DYNC2I2, MCTS1, ATF2, CRYBG3, ENSG00000273259, ZBTB43, KLF4, ARHGAP33, SEMA4C, ATXN1L, RRN3, NLGN2, PTX3, UGGT1, CKAP2L, GALNT18, SLC17A7, TBCE, FUT9, EDEM2, SLC7A1, VRK1, ARMCX3, CEP57L1, DENND5A,
DUSP1, CDON, ANKHD1, ZNF276, CTDNEP1, WIPF3, LBR, TPBG, MMUT, CROT, TSLIG3C, GUCD1, NIM1K, MFSD12, PPP4C, TBCK, SPOCK1, UGGT2, ID4, CCNB2, NAT14, STX16-NPEPL1, PCDHA13, NOP9, SOS2,
TRIM37, CDK2AP1, HEMK1, MAN2C1, CHD9, TARS3, ZSWIM6, SBDS, NF2, MYH7, CTNNAL1, ZNF462, RMP64, TM2D2, RNF152, KIF3C, IRS1, PUDP, HERC3, ERC2, HLF, HEATR6, SLC2A12, NAA38, CPTP,
KCNV1, FBXO33, ZNF460, MAN1A2, SLC35D1, FGF9, MCF2L2, CEP162, ESRP2, RAB40C, ZFY, LPAR3, FRA10AC1, POMGNT1, ALCAM, CTR9, MEF2A, ENSG00000289791, PRUNE1, LUC7L3, FBXO30, GJA1, HBB, MLLT10, MVP,
LONRF2, UNC45B, CFAP97, ZDHHC24, MCTS2, PPP3CB, IL33, C19orf53, GPC5, DMTF1, ALG14, SRCAP, SEPT5-GP1BB, ORC2, SUV39H1, SPSB1, SAC3D1, PSMD5, CAMTA1, MYBL1, PEX1, ALG6, LRRK2, GANAB, CD55,
DCTPP1, MYO6, DNAJB1, GTF2I, WNT3, CDH3, NOVA2, CCDC170, SMPDL3A, MTIF2, GFM2, NCAPG, OGFOD1, ADI1, JAGN1, ENSG00000258539, TMED9, SIGLEC5, PLEKHG1, PDGFD, MATCAP2, ZXDB, R3HDM1, DUSP2, MMADHC,
NUDT10, NUDT4, PDE1A, HLTF, FGF1, RSC1A1, KCTD16, MTCL1, SLC7A11, CHP1, PREB, MTMR7, CADM3, CIRBP, NUDT11, PRMT3, NCOA7, PLAC8, GRHL1, ARMC1, RNF13, RGS2, ECPAS, EIF2S1, CEP192,
GLIPR2, ENSG00000285064, LRP2, TIMCC, ZCCHC3, USPL1, EHMT1, PLK4, TEFM, CACNA1H, WDR36, SLC2A4RG, EMC1, PIK3IP1, ACSL1, NR4A3, SLC27A2, PDLIM1, MME, SEMA6A, PCCB, MID1IP1, C5orf22, GPR161, ZNF703,
ZNF441, ZC3H15, ZRANB2, IBTK, IL17RD, C1S, TUBB4A, UBR2, R3HDM2, CRELD1, TMED10, ILK, PEBP1, AGK, FZD1, RBM14, GAB1, ZBTB1, ABCA1, ENSG00000285542, GRIN2A, GREB1, PHF3, ETS2, ZC3H11B,
SUMO1, PPP4R1, CHRM2, EEF2K, DCAF6, ANOS1, UBE2V1, CERS6, DENND1A, TFDP2, OSBPL3, SMARCD1, CEP63, ERBB4, GPN1, IGSF11, SETBP1, ZDHHC2, MAP2, FOXO1, NPNT, ZBED4, NUP107, C6orf47, SLIT1,
FUT4, TRIM52, SOWAHC, TPP2, ZDBF2, FREM2, TMX2-CTNND1, SYT11, SHC3, EOLA2, CALU, PPP6R2, SACK1H, TTC39C, CHAC1, SLC35F6, KBTBD4, ARL1, DNAAF9, AKAP5, MYOM2, DGKG, GLIPR1L2, GINM1, APAF1,
ZFP36L1, NEUROD6, DUSP7, GARS1, DPM1, LRP12, ATP6V1A, MEIOC, RAB5A, NLK, LRRTM2, TEX2, FUBP3, RBM48, NR3C2, BRCA2, DPYSL5, DDHD2, MED15, SUPT6H, HSPB3, GFOD1, DNAJC27, CPAP, ST6GALNAC3,
NUDT9, EPB41L5, COX18, CSMD3, TFB2M, EVI2B, VAMP1, CORO1C, EFL1, CDCA4, YY1AP1, SMC3, KIF2C, ESPN, SNX14, ZNF548, EIF2AK4, KDM4A, RPTOR, THAP12, GTF3C5, SALL3, UQCRFS1, PAQR5, HNRNPL,
FRRS1L, NUP133, BTNL9, PRP4K, FBXW7, ENSG00000285991, DHDDS, SMS, ZMYM6, ARIH2, COL1A1, ZCCHC8, LZTR1, TENM1, VAMP4, API5, SLC39A14, WDR4, GCLM, ADPRH, NT5C2, PRRT1, BEST3, C5, PSMB5,
BTBD10, DNAJC24, HMGB2, KCNC1, NBEA, RNF144B, C22orf39, TIE1, TBC1D19, B3GALT2, EPC2, EXOC1, RAN, ENSG00000273088, RASA2, PTPRO, THRB, GPR12, SLITRK1, VAPA, PANK2, LTBP3, IL1RAPL1, CEP41, C1orf50,
EIF3CL, CMBL, CLIC1, ULK1, SH3BP2, GASK1B, ACER3, NIPSNAP3A, RSPH3, ATRN, HLA-C, GUCY1A2, VSIG10, TRAPPC9, MBD3, AP5M1, PDE5A, ANXA2, PRPS1, CTDSP1, MSMO1, C11orf87, TDP1, INTS2, SH2D3C,
DPP9, CAB39, MKRN1, CHD7, DDX52, KCNAB3, DCAF13, CCKBR, FBXL4, USP16, TMX1, TASP1, CREM, SLC30A6, TPT1, MMP16, ADAM9, IMPA1, MAGED2, CTNNA2, EI24, PXK, IGFBPL1, NFE2L3, ALG9,
MID2, VEZT, MYO16, SLC35E3, HYAL1, ENSG00000288698, COA7, CRIM1, GULP1, EEF1E1-BLOC1S5, B3GNT2, MAPK13, GLI4, CHGB, SSH3, ITGAV, PDE3B, IDS, SAP130, GABRA4, DOCK11, SRSF11, ENSG00000266086, FNDC4, SLITRK4,
PAIP2B, PITPNC1, AFP, PHF21B, SPOCK3, LRRC14, MAT2A, UCHL5, CCND3, PRR13, CCNL2, REPS2, SEC24A, KCNH3, ZNF326, SCRIB, ENSG00000284820, NUDT2, ZNF853, PHF24, TNFSF13B, EPAS1, ZC3H4, WWOX, HOXC11,
ETF1, SPECC1L, RHOBTB3, COG3, SMIM17, BCL6B, ANKRD42, ZNF793, DR1, TIPARP, HHATL, MYD88, CRTC1, PDK3, PDPK1, SLC30A1, PRPF38B, IGBP1, BNC1, ANPEP, EGLN1, SEMA5A, ASXL3, PITPNM2, GPR39,
PRKAR1B, CHST14, PREX2, WDR48, UBE2O, PAIP1, FBXO41, APOH, CCNA1, HNRNPD, MAVS, TUBE1, HMGXB3, OTUB1, CEP20, LURAP1L, SRPK2, EED, CSTF2T, CCNI, AP3M1, BUB1, KCNA3, MT-ND3, SOX21,
SORBS2, TMUB2, ENSG00000289697, AFG2A, AUTS2, RUNDC3B, ST8SIA3, ALDH1L1, EFCAB14, AJUBA, THSD7A, TRIM59-IFT80, EPB41, NFATC2, SFT2D1, ENSG00000249967, STAG1, ARX, VPS13D, AK5, SAMD15, LRFN2, GPR52, YME1L1, ENSG00000289694,
GPR26, ADGRL2, DIXDC1, C3orf80, S100A1, LANCL3, B3GAT3, PGR, LRIG3, COQ5, OLFM3, MAPK14, SSX2IP, DGKD, TSHZ1, TMEM106B, ADAMTS12, SEMA5B, PSMC6, NFATC3, AQP4, PIGN, PDCD6IP, TMOD2, MRPS10,
MARCHF2, ENPP1, UBE2L6, CHST11, RBMS1, KLHL24, RIMKLA, SMIM14, CCDC169, DNM1, CUL5, ZSCAN31, CNTN2, C19orf12, MORN4, SIAH3, VPS45, DORIP1, HOXA4, NBEAL1, LRCH1, RAPGEF4, AAK1, N4BP2, WIPI1,
TRANK1, DLC1, NBDY, TAFA1, WNT1, PDS5B, NR2C2AP, KIF26A, CENPS-CORT, SLC30A9, SPIN1, BLTP3A, PARVA, PHKA1, OCLN, STON2, NTNG1, ENSG00000283228, FASTKD5, EBF1, PPP1CB, MCC, KDM4B, TTYH2, PHGDH,
RARS1, CREBL2, STK4, CRY1, SNAI2, ZNF564, PTCH1, STYX, DDAH1, SYPL1, ZFP1, GAS1, RAPSN, IDH3G, CSNK2A1, BRI3BP, EPB41L2, TARS1, ENSG00000258653, MARCHF7, ZC3H12C, FAM78A, SHISA6, DAPK1, PRRG1,
NXF1, KIF21B, KLHDC10, BCL2L2-PABPN1, CDH11, MPP1, CFAP20, ITPR3, KLHL13, TCF3, HSPA2, SMARCA5, NUPR1, FHL2, MAP3K5, SCYL2, AK3, MYZAP, MANBA, FANCB, COPS8, STRBP, BPNT2, MINK1, STK40,
RNF144A, POFUT1, ARFGEF1, ETFDH, PTGES3, NCAN, ZBTB49, SORT1, SEC61B, MATR3, SANBR, RCHY1, MZT1, KCNS2, H3C7, PRICKLE1, MPLKIP, NCOR2, AFTPH, P3H4, ACOT13, PMP2, ABCD2, ENSG00000270149, KCTD9,
NUTF2, LRRC1, CNPY3, LRRN1, SERPINE1, ST18, TM9SF1, SLC38A4, NRXN3, YIF1B, ECT2, GPR37, KCNA1, PRMT9, KDM6A, RTF2, SAMD4A, ENSG00000167774, AXIN1, DLG3, USP25, ARHGAP19, ZIC5, ENSG00000258529, ADGRA3,
PRKD3, DYNC1I2, HYCC2, PABIR1, TMEM128, GARNL3, MFF, SH3BGRL2, SLC19A2, SLC43A2, ENSG00000288591, TUBGCP3, USP48, OTUD6B, PIKFYVE, C9orf40, POLR3B, NKTR, NFX1, PAMR1, TIAM2, SCN3A, SYNE3, TNFSF9, UNC13C,
GABRA1, GMPPA, TMEM14A, CENPF, SEPSECS, ARHGAP11A-SCG5, UNC80, ENSG00000288684, GABARAPL2, SHLD3, GAS2L1, SPTBN2, INVS, NPTXR, PPP1R9A, RAB23, DNAJC3, SMURF1, LEPROT, SYAP1, POLE, CENPS, EIF4H, WARS2, PSME3,
LMBRD2, KBTBD11, SYNPR, CEMIP2, PPM1K, CRYBG1, CABLES1, GALNT4, ELK3, MTA3, CD151, EFR3B, PPM1A, TIMP2, MXRA8, CORO2A, HNRNPA3, RASSF5, MYO19, TPP1, INPP4B, RCN2, NDFIP2, ZNF805, NCOA1,
OPRD1, RBM24, SLK, C6orf62, CD200, MAPRE2, ZNF324, PRKCA, SEC31A, SIN3B, EHHADH, BROX, SCAI, SGMS1, SLC25A14, TBC1D25, TLCD3A, QRICH1, ENSG00000273217, TBL3, PTGR1, ACVR2B, OSGIN2, TK1, KRTCAP2,
MPHOSPH8, PRKAG2, SVEP1, ARID1B, SLC16A14, CSPG4, CNNM4, HPX, GET3, ATRAID, CBLB, TFDP1, ULBP2, PEX14, DEK, HAT1, XBP1, RPS24, UBE2F, TIGD5, RPS6KA1, ABI1, ARPP19, ISCA1, ASCL1,
IRF2BP1, VPS13A, TGIF1, MYCL, MID1, ENSG00000288550, NEO1, MED10, UAP1, FAM107B, MFSD8, UROS, MAML3, IPO11, H3C3, BHLHE41, KDM7A, CYB5B, NUDT4B, GGNBP2, XPC, PTP4A1, DENND11, ASIC1, INHBB,
GRIN2B, ERAP1, HYOU1, KIAA1549L, IPO8, INPPL1, LINGO2, KATNA1, CHSY3, ACP3, RAB35, LRRC8E, POLR1B, CIRSR, RNF123, CITED2, YWHAQ, RTF1, TNS1, HACE1, ZNF780B, ERG, VCAN, FAM110C, ENSG00000284626,
FNDC3A, ANKRD34A, TRPC4, TMOD1, SMAD2, RECQL4, MAPKBP1, FBXO34, MAGED4B, ATRNL1, ATP6V0B, TSPYL1, SUGT1, COG5, MSL2, TMEM235, SPAG1, LONP2, STAU1, WDR89, RAMACL, MIA3, CPNE7, KHSRP, PHB1,
MEMO1, PDF, PYURF, ZMYND11, LRP6, ZCCHC2, CERCAM, RABEPK, ERMN, TTC3, GRINA, APBB1, PSKH1, PLCL1, PALS1, MIDEAS, PRKDC, NPTX2, MAX, COPB2, ME3, PSMC4, PARK7, PDE1C, LSM4,
SNX21, SLC6A14, RBM19, ADAMTSL1, OSBPL11, AMZ2, STAMBP, IFRD1, GLUD1, RAB6B, WNT5A, ATXN2L, UNC79, PIANP, EIPR1, ZNF440, FCGR1A, CELSR1, PANK1, PIP4P1, SYNGAP1, KRT222, GLTP, ST8SIA6, SPARCL1,
ZNF557, LZTFL1, GPR137C, PEX11B, RNF34, PFKM, NR2C1, PARG, SNX3, AXL, TOMM6, TRAPPC13, ANKS1A, PALLD, BMPR2, MCTP2, MAP9, DDR2, CGRRF1, DPYSL2, DMPK, TMEM185B, RAI14, CHTOP, HSPA12A,
ZFAND3, SLC44A5, ACSL3, NAP1L5, LRIG2, F2RL1, GNAQ, MCM9, KATNBL1, USP45, ATL3, PCNX1, FAM24B-CUZD1, HNRNPH2, NBEAL2, SMARCA1, TNK2, NAT10, PHC2, RAB8A, GMPR2, SLC31A1, RAB11FIP4, SP3, TBCD,
KAT2B, FLRT2, PAPOLG, RNF26, MICAL3, CMKLR2, UBE3B, REEP1, PPFIBP1, NAA16, KLHDC1, ZNF618, UBE2E1, ARHGEF3, DYNLT1, NOL11, NAPG, LRRC45, TIA1, VPS18, SLC2A13, TPR, NDST1, TM2D1, LAPTM4B,
RANGAP1, ASAP2, INF2, CMTR1, IPO7, TSR2, NDUFA13, TLE1, NHS, ENSG00000285130, SWAP70, MEGF9, ANKRD26, PTGS1, GNAO1, AAGAB, ENSG00000286231, KDM6B, SRP54, RABGGTA, ATP1A2, MACF1, GXYLT1, GLT1D1, CENPB,
WDR41, TASOR, XYLT1, TTC12, H3C6, TUBB2A, PTAR1, FMN2, ADAMTS5, SH3RF1, RYBP, CYBC1, CDK14, HARS1, PHF14, GDPGP1, FADS1, URB2, DDX19A, RNF130, ACAP2, PLOD2, ITPR2, KIF2A, ENSG00000276418,
LDHA, DIP2A, MGRN1, GAS6, ZDHHC14, GRB2, SCRN3, RUBCN, ZNF506, EVI5, PAPPA, TSPAN7, BAG3, STAMBPL1, ATP5PB, FBXO25, CTSB, CSDE1, LIPT1, CYP24A1, MYOF, SYT16, IER2, ADGRB2, GOLGA1
